Transcription factor: ZNF506 (zinc finger protein 506)
Species: Homo sapiens
Database: ChEA3 tissue library, liver
Content: genes co-expressed with the factor in samples of this tissue

Co-expressed genes (300):
ZNF26, ZBTB8B, ATXN3, SAG, CCDC122, RPS6KA5, ZNF793, NANOG, SLC35E3, HNRNPA1P54, KPNA5, RP11-307A17.2, MTRFR, ATP9B, GRAMD4P3, RP11-111M22.2, NOPCHAP1, ZNF527, ZNF8, ACOT11, NPFFR1, HTN1, ZNF347, ASTN2, INTU,
ORC4, RASEF, ZNF382, SHISA9, MIPOL1, FSIP2, FRK, SLC9A4, FAM241A, ZSCAN30, DRAXIN, TBC1D8B, ZNF70, RPAP2, ODF2L, HELB, C4orf36, TMEM236, HLA-DQA1, MGAT4C, GSG1, ZDHHC15, ZNF713, ZBTB25, C2orf81,
OPHN1, CCDC30, CHST12, GSTO2, CACNA1D, ADAMTSL3, AGO3, ZNF101, ZNF791, ZNF829, ZBTB8A, RP11-455G16.1, KIR3DX1, NEDD4, SMAD2, PCDHA4, KIAA1328, AC073065.3, USP8, MCF2L2, CFAP251, ZNF891, WDPCP, SFT2D2, ZC3H11D,
ZNF431, LDHAL6CP, FAM228B, FAM227A, TMEM182, POU5F2, ZNF483, ZNF440, BCAS4, XKR4, TCEANC2, AL023806.1, KCNMB1, TNRC6B, GYG2P1, TMEM212, HINFP, CYB5R5, ZNF562, CYSLTR1, ADCY2, LRRTM4, RP11-153M7.3, RP11-169L17.3, RP11-648O15.1,
ASB18, RP11-124D2.7, OR7D2, PHC3, ASB3, ZNF397, FGF13, RP11-10O17.1, LRRC74B, PARP15, SCRG1, RBM22P2, ZNF100, OLA1P3, ZNF43, MBD5, EYS, ACBD7, ZNF426, KLHL33, POLR2J3, TMEM45A, PIAS2, ZNF264, PDZD7,
ZNF492, RP11-386I23.1, MORN3, MDM4, ZNF333, NOS1, REXO1L1P, UNC80, KCNC4, SULT1B1, CFLAR, ZNF268, RP11-586D19.1, GK5, IZUMO2, ZNF91, TCF23, CHST6, ZNF814, NPAP1, ZNF652, LCLAT1, SSBP2, RP11-402K9.1, PAX5,
RNFT2, LRRC57, SPC25, GABPB2, CTD-2554C21.2, MRPS17P1, ZNF766, ZNF519, DDX50P1, RP5-1000K24.2, CYP4F8, CYB5R4, ZNF99, NIBAN3, ZNF445, ZNF665, PXYLP1, ZNF471, ZNF554, CCSER1, LINC02898, ZNF546, ZNF429, CNR2, CCDC144BP,
ARID1B, LINC02210, SRGAP3, RBFOX3, BLOC1S6, ELOCP33, FTO, NEK5, MORC4, KB-1980E6.2, ZNF383, SPINK9, CFAP107, TNFRSF13C, INTS6, CCR4, CFAP54, DISP2, WTIP, ZNF556, AC008072.1, ZNF726, SLC24A4, OPRD1, REV3L,
TSPAN10, ZNF716, KCNA7, PEAK1, ZNF493, KMT2C, KIN, SUZ12P1, TERB1, KIF6, ZNF552, CSPG4P12, THAP6, PPP5D1P, MEIOC, VPS13B, RP11-44D5.1, AL049794.1, ZNF708, SHPRH, RP1L1, GLRA3, MAB21L3, PCDHA9, PTCHD1,
CDKAL1, CLN5, SLC52A1, ADAM32, CFAP69, SLC14A2, SFI1, RAD51D, STK33, CCDC144A, TBC1D32, GDPGP1, DELEC1, ZKSCAN3, XRCC2, EFHC1, HTN3, KAT7, PCDH11X, INO80C, CCDC125, SPATA17, GADL1, PARD6B, ZNF844,
ATP1A4, SLC7A14, RPS20P22, C8orf34, KMT2A, TOGARAM2, SMG1P5, KAT6A, ZC3H12D, EFCAB11, KMT2E, ZNF320, STARD9, ZNF595, SLC60A2, TPTE2P2, DLEU1, ZFP82, CCDC90B, WDR31, DAAM1, PCDHB1, TRMT10B, GDAP2, KCNV1,
RGMA, MAPKAPK5, ANKRD36, GPALPP1, GLB1L3, AC110926.4, ZFP14, SLC26A4, XKR9, ZNF430, AP006285.1, AP006285.2, FAM221A, SRGAP1, NSRP1, AP4S1, SEC14L6, SPEF2, CDH7, ZNF568, GNRHR2, CTD-2245F17.3, TET2, ZNF37BP, PGM5P2
